# abnormal circulating phospholipid level

Organism: Mus musculus (genes given as human orthologs)
Source: Harmonizome dataset MPO Gene-Phenotype Associations
Set type: phenotype
Association: gene-phenotype associations from phenotyping studies of knockout mice
Measurement: association by various assays depending on phenotype

any anomaly in the concentration in the blood of the fat derivatives in which one fatty acid has been replaced by a phosphate group (Mammalian Phenotype Ontology, MP_0006084)

Genes (16):
SAA1, NR1H4, PEX1, LCAT, TXNIP, APOE, OSBPL8, LIPG, SPTLC2, LPL, APOA1, BHMT, SCARB1, LIPC, ABCA1, NPHP3

Link: http://www.informatics.jax.org/searches/Phat.cgi?id=MP:0006084
